Organism: Mus musculus
Source: Alliance of Genome Resources disease annotations
Evidence codes: IEA electronic annotation

Associated genes (1):
- Col6a3 (collagen, type VI, alpha 3): implicated via orthology, IEA based on COL6A3 (Hsa)

Disease: Ullrich congenital muscular dystrophy 1C
An Ullrich congenital muscular dystrophy characterized by generalized muscle weakness and striking hypermobility of distal joints in conjunction with variable contractures of more proximal joints and normal intelligence that has material basis in homozygous or heterozygous mutation in the COL6A3 gene on chromosome 2q37.
Identifier: DOID:0060943
Synonyms: UCMD1C
Parent terms: is a Ullrich congenital muscular dystrophy
